Organism: Xenopus tropicalis
Source: Alliance of Genome Resources disease annotations
Evidence codes: IEA electronic annotation

Associated genes (1):
- fkbp10 (FKBP prolyl isomerase 10): implicated via orthology, IEA based on FKBP10 (Hsa)

Disease: osteogenesis imperfecta type 11
An osteogenesis imperfecta that has material basis in mutation in the FKBP10 gene on chromosome 17q21.
Identifier: DOID:0110351
Synonyms: OI11; OI, type XI; osteogenesis imperfecta type XI
Parent terms: is a autosomal recessive disease; is a osteogenesis imperfecta
